Organism: Rattus norvegicus
Source: Gene Ontology annotations
Aspect: molecular function
Evidence codes: IEA electronic annotation; ISO sequence orthology

Genes annotated directly (2):
- Lpcat4 (lysophosphatidylcholine acyltransferase 4): enables, IEA; ISO
- Lpgat1 (lysophosphatidylglycerol acyltransferase 1): enables, ISO

GO term: 2-acylglycerophosphocholine O-acyltransferase activity
Catalysis of the reaction: 2-acyl-sn-glycero-3-phosphocholine + acyl-CoA = 1,2-diacyl-sn-glycero-3-phosphocholine + CoA.
Identifier: GO:0047190
Parent terms: is a acyltransferase activity, transferring groups other than amino-acyl groups
